ZNF621 (zinc finger protein 621)
Homo sapiens, ChEA3 tissue library, urinary

Content: genes co-expressed with the factor in samples of this tissue

Co-expressed genes (300):
GK5, ZNF37BP, MYSM1, ZNF587, ANGEL2, CFLAR, NKTR, EP400P1, SFT2D2, ZNF549, S100PBP, XRCC2, ZNF619, ZNF814, THAP6, ARL17B, DELEC1, RPL32P3, NSUN4, ARL17A, RP11-386I23.1, MLANA, PROX2, ZNF514, ZNF562,
FAM151B, ZNF546, SLC35A3, ZNF264, RP11-226E21.4, CEP43, POU5F2, DNAJB7, ZMYM6, ZNF8, GVQW1, ZNF506, RBM28, ZNF675, NOPCHAP1, N4BP2L2, CLN5, TCEANC2, RPAP2, SERPINA10, THADA, SMG1, TOR1AIP2, EXOG, PFN1P2,
KHDC4, NPIPB4, SCAI, RP11-453N18.1, LINC02210, AC109486.1, RP11-526A4.1, AF111168.1, ZNF397, SMYD4, ZNF100, ARGFXP2, SCRN3, RP11-551L14.4, TMEM161B, PDE12, C6orf163, AC004813.1, ZNF431, KCTD18, KIAA1328, AC073333.1, CEP97, LCN15, POC1B,
ZNF587B, DLEU1, C12orf76, EFCAB5, ZNF470, TSPAN19, NAPB, ELMOD3, ZNF207, CSPG4P12, ZNF736, CTD-2206N4.4, PUS7L, ZNF224, XPNPEP3, RP11-169L17.3, SRP72P2, VPS53, LINS1, RP11-646I6.3, UBN2, HERC2P9, ZNF430, DDX50P1, MAPKAPK5,
ZNF493, ZNF519, CCDC66, POLR2J3, CATSPERB, MPV17L, LRIG2, ADAT2, WDR5B, ZBTB37, ZNF225, LRCH3, CTCFL, RUFY2, AGO3, CD160, ZNF26, ZNF708, CENATAC, RP11-484L7.2, CATSPER2, ZNF429, ZNF714, MTO1, CLHC1,
ZFP14, HACE1, ZNF557, TMEM236, C3orf62, SMG1P7, CTD-2554C21.2, AVL9, AC009060.1, ZNG1F, RSKR, GDAP2, ORC4, METTL8, CLASP2, ZNF774, AL136097.1, NGLY1, BMS1P1, KANSL1, UBAP1L, ZNF568, MMS22L, TIGD1, SPATA6L,
LYRM7, ESR2, TRIM52, NHLRC2, HAUS3, DCAF16, MRNIP, HERC4, KCNB1, ABHD18, AFG2A, TAS2R4, CCDC30, SPATA31G1, PSMG4, AC074141.3, SPICE1, FSIP2, CRLF3, GTPBP10, CENPC, CTD-2026D20.3, DNAJC24, MCM9, GPATCH2L,
RP11-474L11.5, RP1-76C18.1, PCDHGA8, TUT4, CCDC125, NEU3, ZNF37A, PRDM7, WASH5P, MBD5, ALG9, AC063976.7, LRRC37A2, SYCP1, NPHP3, SLC35D4, AVIL, SLC60A2, ZNF891, ZNF674, INTU, ZNF585A, SEPTIN14, HELB, ASZ1,
CFAP107, CYB5R5, ABI2, GALR1, ZNF200, FRK, RBM33, ECT2L, ZNF320, OLA1P3, SAR1B, ZNF726, PAPOLG, ZRANB3, RP1-217P22.2, RAD51D, ALG11, ZNF765, TPM3P9, CA5B, LCLAT1, ZNF234, ICE2, PSMD10P1, VHL,
FAM241A, C2orf81, RP11-99A14.1, POLN, ZNF121, AP4S1, NAA25, XRN1, PDE6C, DNAJC10, AP5S1, SOD2, MARK2P8, SHPRH, GS1-124K5.2, ARIH1, QTRT2, SPDYE10, RP11-578F21.1, HNRNPA1P54, A1BG, B4GALNT2, WHAMMP2, GLB1L3, PCBD2,
ARL10, TYW5, ZNF776, PUS10, FAM227A, KIR3DX1, CYP1A2, CLDN20, SLC25A53, DDHD1, SPDYE2, FBXO48, TMC2, ODF2L, TAF8, GEN1, ZNF451, ZNF321P, TAS2R13, FBXO22, RP11-111M22.2, TAS2R30, ZC3H8, RPS6KL1, MSH5,
ZNF283, SPDYE16, ALOX12P2, TRAF5, SPP2, TSEN2, ZNF570, KPNA5, ZNF548, MIGA1, NEK4, ZNF70, FAM221A, L3MBTL1, DRC9, ZNF780B, VMAC, USP8, HINFP, ATG14, CORIN, NCBP3, ZNF829, ZBTB8B, ZNF788P
